Organism: Mus musculus
Source: Alliance of Genome Resources disease annotations
Evidence codes: IEA electronic annotation

Associated genes (1):
- Atp8a2 (ATPase, aminophospholipid transporter-like, class I, type 8A, member 2): implicated via orthology, IEA based on ATP8A2 (Hsa)

Disease: cerebellar ataxia, impaired intellectual development, and dysequilibrium syndrome 4
A cerebellar ataxia, impaired intellectual development, and dysequilibrium syndrome that has material basis in homozygous or compound heterozygous mutation in the ATP8A2 gene on chromosome 13q12.13.
Identifier: DOID:0070559
Synonyms: ATP8A2-RELATED CONDITION; CAMRQ4; CAMRQ syndrome 4; cerebellar ataxia and mental retardation with or without quadrupedal locomotion 4; CEREBELLAR ATAXIA, INTELLECTUAL DISABILITY, AND DYSEQUILIBRIUM SYNDROME 4; cerebellar ataxia, mental retardation, and disequilibrium syndrome 4
Parent terms: is a cerebellar ataxia, impaired intellectual development, and dysequilibrium syndrome
